# ear development

Organism: Homo sapiens
Source: Harmonizome dataset GO Biological Process Annotations 2015
Set type: biological process

The process whose specific outcome is the progression of the ear over time, from its formation to the mature structure. The ear is the sense organ in vertebrates that is specialized for the detection of sound, and the maintenance of balance. Includes the outer ear and middle ear, which collect and transmit sound waves; and the inner ear, which contains the organs of balance and (except in fish) hearing. Also includes the pinna, the visible part of the outer ear, present in some mammals. (Gene Ontology, GO_0043583)

Genes (9):
TCF15 BCL2L11 STRA6 RDH10 SHROOM2 BCL2 GATA3 DDR1 ECE1

Link: http://amigo.geneontology.org/amigo/term/GO:0043583
